Phenotype: Reduced beta-hexosaminidase B activity
Species: Homo sapiens
Database: Human Phenotype Ontology gene annotations
Description: Diminished activity of the enzyme beta-hexosaminidase in the blood circulation.
Identifier: HP:0033978
Synonyms: Hexosaminidase B low in blood
Parent terms: is a Abnormal circulating enzyme concentration or activity

Genes with this phenotype in their diseases (1):
- HEXB (hexosaminidase subunit beta): Sandhoff disease, juvenile form (ORPHA:309162, obligate); Sandhoff disease, infantile form (ORPHA:309155, obligate); Sandhoff disease, adult form (ORPHA:309169, obligate); 1 more
